Compound: PD227218
Species: Homo sapiens
Database: Probes & Drugs

Targets (5):
- ALDH1A1 (aldehyde dehydrogenase 1 family member A1): biochemical pActivity 6.5
- FTL (ferritin light chain): biochemical pActivity 4.55
- GAA (alpha glucosidase): biochemical pActivity 5.75
- PKM (pyruvate kinase M1/2): biochemical pActivity 4.7
- TSHR (thyroid stimulating hormone receptor): biochemical pActivity 4.9
